# Hexosaminidases (HEX)

Organism: Homo sapiens
Source: HGNC gene groups

Members (4):
HEXA, HEXB, HEXD, OGA

Identifier: HGNC group 1642
Parent terms: subgroup of Glycoside hydrolase family
